Organism: Mus musculus
Source: Gene Ontology annotations
Aspect: biological process
Evidence codes: IEA electronic annotation; IGI genetic interaction; IMP mutant phenotype

Genes annotated directly (27):
- Akt1 (Akt serine/threonine kinase 1): acts upstream of or within, IMP (results in development of extraembryonic vascular system) PMID:12783884
- Ccn1 (cellular communication network factor 1): acts upstream of or within, IMP (results in development of extraembryonic component) PMID:12446788
- Esx1 (extraembryonic, spermatogenesis, homeobox 1): acts upstream of or within, IMP (results in development of extraembryonic component) PMID:9806555
- Fbxw8 (F-box and WD-40 domain protein 8): acts upstream of or within, IMP (results in development of extraembryonic component) PMID:16880526
- Fzd5 (frizzled class receptor 5): acts upstream of or within, IMP (results in development of extraembryonic vascular system) PMID:11092808
- Ggnbp2 (gametogenetin binding protein 2): acts upstream of or within, IMP PMID:26764350
- Hes1 (hes family bHLH transcription factor 1): involved in, IMP PMID:20122914
- Hey1 (hairy/enhancer-of-split related with YRPW motif 1): involved in, IGI with Hey2 PMID:15107403
- Hey2 (hairy/enhancer-of-split related with YRPW motif 2): involved in, IGI with UniProtKB:Q9WV93 PMID:15107403
- Hs6st1 (heparan sulfate 6-O-sulfotransferase 1): acts upstream of or within, IMP (results in development of extraembryonic vascular system) PMID:17405882
- Junb (jun B proto-oncogene, AP-1 transcription factor subunit): acts upstream of or within, IMP (results in development of extraembryonic vascular system) PMID:10022836
- Llgl2 (LLGL2 scribble cell polarity complex component): acts upstream of or within, IMP PMID:21606200
- Mapk1 (mitogen-activated protein kinase 1): acts upstream of or within, IMP (results in development of extraembryonic component) PMID:14622137
- Ncoa6 (nuclear receptor coactivator 6): acts upstream of or within, IMP (results in development of extraembryonic component) PMID:12368298; IMP (results in development of extraembryonic component) PMID:12556486
- Nfe2 (nuclear factor, erythroid derived 2): acts upstream of or within, IMP (results in development of extraembryonic vascular system) PMID:21558372
- Nsdhl (NAD(P) dependent steroid dehydrogenase-like): acts upstream of or within, IMP (results in development of extraembryonic component) PMID:17028112
- Ovol2 (ovo like zinc finger 2): acts upstream of or within, IMP (results in development of extraembryonic component) PMID:17573777
- Plcd1 (phospholipase C, delta 1): acts upstream of or within, IGI with Plcd3 (results in development of extraembryonic component) PMID:16314520 | involved in, IEA
- Plcd3 (phospholipase C, delta 3): acts upstream of or within, IGI with Plcd1 (results in development of extraembryonic component) PMID:16314520 | involved in, IEA
- Plg (plasminogen): acts upstream of or within, IMP (results in development of extraembryonic component) PMID:12900459
- Rbpj (recombination signal binding protein for immunoglobulin kappa J region): involved in, IMP PMID:15466160
- Syde1 (synapse defective 1, Rho GTPase, homolog 1 (C. elegans)): acts upstream of or within, IMP PMID:27917469
- Synb (syncytin b): acts upstream of or within, IMP (results in development of extraembryonic component) PMID:22032925
- Tmed2 (transmembrane p24 trafficking protein 2): involved in, IMP PMID:20178780
- Vash1 (vasohibin 1): acts upstream of or within, IMP PMID:25184477
- Vash2 (vasohibin 2): acts upstream of or within, IMP PMID:25184477
- Wnt2 (WNT family member 2): acts upstream of or within, IMP (results in development of extraembryonic component) PMID:8951051

GO term: labyrinthine layer blood vessel development
The process whose specific outcome is the progression of a blood vessel of the labyrinthine layer of the placenta over time, from its formation to the mature structure. The embryonic vessels grow through the layer to come in close contact with the maternal blood supply.
Identifier: GO:0060716
Parent terms: is a embryonic organ development; is a placenta blood vessel development; part of labyrinthine layer development
